# PD230564

Organism: Homo sapiens
Source: Probes & Drugs

Targets (7):
- PTPN11 (protein tyrosine phosphatase non-receptor type 11): biochemical pActivity 5.65
- HPGD (15-hydroxyprostaglandin dehydrogenase): biochemical pActivity 4.45
- ALDH1A1 (aldehyde dehydrogenase 1 family member A1): biochemical pActivity 4.4
- FTL (ferritin light chain): biochemical pActivity 4.5
- HSD17B10 (hydroxysteroid 17-beta dehydrogenase 10): biochemical pActivity 4.6
- KDM4E (lysine demethylase 4E): biochemical pActivity 4.4
- LEF: biochemical pActivity 4.9
